Organism: Homo sapiens
Source: miEAA, HMDD precursor

microRNAs (1):
hsa-mir-206

microRNA set: Congenital Myasthenic Syndrome
